# GO0014031 mesenchymal cell development

Organism: Homo sapiens
Source: miEAA, miRWalk GO mature

microRNAs (55):
hsa-miR-182-5p, hsa-miR-96-5p, hsa-miR-181c-5p, hsa-miR-136-5p, hsa-miR-429, hsa-miR-128-3p, hsa-miR-204-5p, hsa-miR-23b-3p, hsa-miR-296-5p, hsa-miR-10b-5p, hsa-miR-24-3p, hsa-miR-196b-5p, hsa-miR-7-5p, hsa-miR-34b-5p, hsa-miR-125b-5p, hsa-miR-34a-5p, hsa-miR-24-2-5p, hsa-miR-17-5p, hsa-miR-200b-3p, hsa-miR-29a-3p, hsa-miR-30a-5p, hsa-miR-181b-5p, hsa-miR-449a, hsa-miR-34c-5p, hsa-miR-16-5p,
hsa-let-7a-5p, hsa-miR-15b-5p, hsa-miR-181d-5p, hsa-miR-20a-5p, hsa-miR-195-5p, hsa-miR-192-5p, hsa-miR-15a-5p, hsa-miR-143-3p, hsa-miR-129-5p, hsa-miR-148a-3p, hsa-miR-103a-3p, hsa-miR-326, hsa-miR-29b-3p, hsa-miR-29c-3p, hsa-miR-26b-5p, hsa-miR-181a-5p, hsa-miR-1-3p, hsa-miR-375-3p, hsa-miR-630, hsa-miR-215-5p, hsa-miR-451a, hsa-miR-153-3p, hsa-miR-34b-3p, hsa-miR-93-3p, hsa-miR-144-3p,
hsa-miR-200c-3p, hsa-miR-365a-3p, hsa-miR-27b-3p, hsa-miR-21-5p, hsa-miR-148b-3p
